TG(14:0/18:4(6Z,9Z,12Z,15Z)/18:2(9Z,12Z))
Homo sapiens, Harmonizome dataset HMDB Metabolites of Enzymes

Link: http://www.hmdb.ca/metabolites/HMDB42796
Set type: metabolite
Association: protein-metabolite associations by manual literature curation
Measurement: association by literature curation

Genes (34):
PNLIPRP1, DGAT2, MOGAT2, PNLIPRP2, CEL, LIPC, APOA5, CPT2, MOGAT1, APOA4, MTTP, P4HB, DGAT1, MGLL, APOC3, MOGAT3, APOA1, CPT1A, LIPA, LIPE, PNLIP, APOE, LIPF, SLC27A1, CPT1B,
CD36, CES1, APOB, PNPLA3, LPL, PLB1, CETP, LIPG, PNPLA4
